Gene set: abnormality of divalent inorganic cation homeostasis
Species: Homo sapiens
Database: Harmonizome dataset GWASdb SNP-Phenotype Associations
Description: An abnormality of divalent inorganic cation homeostasis. (Human Phenotype Ontology, HP_0010927)
Link: http://jjwanglab.org/gwasdb/gwasdb2/gwasdb2/go_trait/HP:0010927
Set type: phenotype
Association: gene-phenotype associations by manual GWAS curation
Measurement: genetic association by data aggregation from genome-wide association and other genetic association studies

Genes (139):
CASR, MUC1, CSTA, TRPM6, SHROOM3, MIX23, CYP24A1, ARID1B, FAM162A, DGKD, CARS1, GCKR, PARP9, KPNA1, CSMD1, MECOM, WDR5B, PIGH, LUZP2, WDR81, CCN4, RSPH1, LINC01588, PRMT7, MIR22HG,
MAGI2, CD109, LRRC4C, C11orf40, SERPINF2, KIRREL3, DHX33, RGS14, PYGB, TUBA3C, MX2, CPVL, HPCAL1, OPCML, GLIS3, SYT6, SLCO3A1, SOX5, CNTN6, GLCE, DOCK1, TRIM6, PLXNA4, SLIT3, JPH3,
TTC27, RALA, CEP120, RHOBTB2, USP13, OFCC1, RASSF6, RPH3AL, INPP5F, SBNO2, PRICKLE2, DTNA, SERAC1, IRF6, VAT1L, YPEL2, VPS72, NELL1, RBM47, SLC37A1, PTPN2, RNF152, FAM187B, ITGA11, SLC13A5,
TMEM14A, BCKDHB, ZNF415, TNFRSF10B, MYO16, CPEB3, NRG3, SGCZ, EGFLAM, ETS1, TUBGCP3, UTP25, ZNF676, MYO1D, CUX2, MS4A6A, RYR3, PI4KB, SYTL2, ANKS1B, FAM13A, ADAM12, DSCAM, NAV3, KCNQ5,
RASGRF2, CNTN5, STAB2, DAPK1, KDSR, FLT1, FGF14, PTPRT, FBXL21P, NCK2, BORCS5, EPHX1, PAK5, TCF12, SEC24D, ARHGAP10, COL23A1, COG5, DIRC3, PTPRB, PRKN, SOAT2, CSRP3, GFRA2, SYNPR,
RIN2, KCNJ11, ZPR1, SPTBN1, MAST2, ABTB2, PTPN9, PIP5K1A, FYB1, P3H2, ARHGEF3, GLRA3, TBX5, CAMK1D
